3-hydroxypropionyl-CoA dehydratase activity
Drosophila melanogaster, Gene Ontology annotations

Catalysis of the reaction: 3-hydroxypropionyl-CoA = acryloyl-CoA + H2O.

Identifier: GO:0043956
Synonyms: 3-hydroxy propionyl-CoA dehydratase activity
Parent terms: is a enoyl-CoA hydratase activity
Aspect: molecular function
Evidence codes: ISS sequence or structural similarity

Genes annotated directly (1):
- Echs1 (Enoyl-CoA hydratase, short chain 1): enables, ISS
